# pancreatic hypoplasia-diabetes-congenital heart disease syndrome

Organism: Drosophila melanogaster
Source: Alliance of Genome Resources disease annotations
Evidence codes: IEA electronic annotation

A syndrome characterized by partial pancreatic agenesis, diabetes mellitus, and heart anomalies that has material basis in heterozygous mutation in GATA6 on chromosome 18q11.2.

Associated genes (1):
- pnr (pannier): implicated via orthology, IEA based on GATA6 (Hsa)

Identifier: DOID:0111733
Synonyms: congenital pancreatic hypoplasia with diabetes mellitus and congenital heart disease; GATA6-RELATED CONGENITAL HEART DISEASE WITH OR WITHOUT PANCREATIC AGENESIS OR NEONATAL DIABETES; HDCA; heart defects, congenital, and other congenital anomalies; PACHD; pancreatic agenesis and congenital heart defects
Parent terms: is a autosomal dominant disease; is a pancreatic agenesis; is a congenital heart disease; is a syndrome; is a diabetes mellitus
